microRNA set: response to histamine (GO:0034776)
Species: Homo sapiens
Database: miEAA, GO Annotations indirect mature

microRNAs (3):
- hsa-miR-26b-5p
- hsa-miR-124-3p
- hsa-miR-9-5p
